Organism: Homo sapiens
Source: Harmonizome dataset GO Biological Process Annotations 2015
Set type: biological process

Genes (17):
CHGA CPLX2 FCER1G KIT LAT LAT2 LCP2 MILR1 MRGPRX2 NDRG1 PIK3CD PIK3CG PLA2G3 RASGRP1 RHOH S100A12 S100A13

Set: mast cell activation
The change in morphology and behavior of a mast cell resulting from exposure to a cytokine, chemokine, soluble factor, or to (at least in mammals) an antigen which the mast cell has specifically bound via IgE bound to Fc-epsilonRI receptors. (Gene Ontology, GO_0045576)
Link: http://amigo.geneontology.org/amigo/term/GO:0045576
